Reduced muscle myoadenylate deaminase activity
Homo sapiens, Human Phenotype Ontology gene annotations

Diminished activity of the enzyme myoadenylate deaminase. Myoadenylate deaminase is the muscle isoform of adenosine monophosphate (AMP) deaminase and catalyzes the deamination of AMP to inosine monophosphate and ammonia.

Identifier: HP:0034529
Synonyms: Muscle biopsy: myoadenylate deaminase low
Parent terms: is a Abnormal enzyme activity in muscle tissue

Genes with this phenotype in their diseases (1):
- AMPD1 (adenosine monophosphate deaminase 1): myopathy due to myoadenylate deaminase deficiency (OMIM:615511)
